PHENYL ISATIN
Homo sapiens, Probes & Drugs

Targets (6):
- ALDH1A1 (aldehyde dehydrogenase 1 family member A1): biochemical pActivity 5.2
- BCHE (butyrylcholinesterase): biochemical pActivity 4.16
- CES2 (carboxylesterase 2): biochemical pActivity 6.02
- F12 (coagulation factor XII): biochemical pActivity 6.02
- GAA (alpha glucosidase): biochemical pActivity 5.75
- NPSR1 (neuropeptide S receptor 1): biochemical pActivity 5.0
